# UDP-3-O-acyl-N-acetylglucosamine deacetylase activity

Organism: Arabidopsis thaliana
Source: Gene Ontology annotations
Aspect: molecular function
Evidence codes: IBA biological aspect of ancestor; IEA electronic annotation; IMP mutant phenotype; ISS sequence or structural similarity

Catalysis of the reaction: a UDP-3-O-[(3R)-3-hydroxyacyl]-N-acetyl-alpha-D-glucosamine + H2O = a UDP-3-O-[(3R)-3-hydroxyacyl]-alpha-D-glucosamine + acetate.

Genes annotated directly (5):
- LpxC1 (UDP-3-O-acyl N-acetylglycosamine deacetylase family protein): enables, IMP PMID:21709257; IEA; ISS; IBA
- LpxC2 (UDP-3-O-acyl N-acetylglycosamine deacetylase family protein): enables, IMP PMID:21709257; IEA; ISS; IBA
- LpxC3 (UDP-3-O-acyl N-acetylglycosamine deacetylase family protein): enables, IMP PMID:21709257; IEA; ISS
- LpxC4 (UDP-3-O-acyl N-acetylglycosamine deacetylase family protein): enables, IMP PMID:21709257; IEA; ISS; IBA
- LpxC5 (UDP-3-O-acyl N-acetylglycosamine deacetylase family protein): enables, IMP PMID:21709257; IEA; ISS; IBA

Identifier: GO:0103117
Parent terms: is a hydrolase activity, acting on carbon-nitrogen (but not peptide) bonds, in linear amides
